Organism: Bos taurus
Source: Gene Ontology annotations
Aspect: molecular function
Evidence codes: IEA electronic annotation

Genes annotated directly (2):
- NDST1 (N-deacetylase and N-sulfotransferase 1): enables, IEA
- NDST4 (N-deacetylase and N-sulfotransferase 4): enables, IEA

GO term: N-acetylglucosamine deacetylase activity
Catalysis of the reaction: N-acetyl-D-glucosamine + H2O = D-glucosamine + acetate.
Identifier: GO:0050119
Parent terms: is a hydrolase activity, acting on carbon-nitrogen (but not peptide) bonds, in linear amides; is a deacetylase activity
